# positive regulation of cell cycle process

Organism: Saccharomyces cerevisiae S288C
Source: Gene Ontology annotations
Aspect: biological process
Evidence codes: IEA electronic annotation

Any process that increases the rate, frequency or extent of a cellular process that is involved in the progression of biochemical and morphological phases and events that occur in a cell during successive cell replication or nuclear replication events.

Genes annotated directly (1):
- TEM1 (Ras family GTPase TEM1): involved in, IEA

Further genes annotated to more specific terms (93):
- AIM44 (Aim44p)
- AMA1 (Ama1p)
- APC11 (anaphase promoting complex subunit 11)
- APC2 (anaphase promoting complex subunit 2)
- APC5 (anaphase promoting complex subunit 5)
- ASA1 (Asa1p)
- ASF1 (nucleosome assembly factor ASF1)
- ASK1 (Ask1p)
- BIR1 (survivin)
- CCR4 (CCR4-NOT core exoribonuclease subunit CCR4)
- CDC14 (phosphoprotein phosphatase CDC14)
- CDC15 (serine/threonine protein kinase CDC15)
- CDC16 (anaphase promoting complex subunit CDC16)
- CDC20 (ubiquitin-protein transferase activating protein CDC20)
- CDC23 (anaphase promoting complex subunit CDC23)
- CDC25 (Ras family guanine nucleotide exchange factor CDC25)
- CDC28 (cyclin-dependent serine/threonine-protein kinase CDC28)
- CDC5 (polo kinase CDC5)
- CDC55 (protein phosphatase 2A regulatory subunit CDC55)
- CDC7 (serine/threonine protein kinase CDC7)
- CDH1 (Cdh1p)
- CLB1 (B-type cyclin CLB1)
- CLB2 (B-type cyclin CLB2)
- CLB3 (B-type cyclin CLB3)
- CLB4 (B-type cyclin CLB4)
- CLB5 (B-type cyclin CLB5)
- CLB6 (B-type cyclin CLB6)
- CLN1 (cyclin CLN1)
- CLN2 (cyclin CLN2)
- CLN3 (cyclin CLN3)
- CPR1 (peptidylprolyl isomerase CPR1)
- CYS4 (cystathionine beta-synthase CYS4)
- DAD1 (Dad1p)
- DAD2 (Dad2p)
- DAD3 (Dad3p)
- DAD4 (Dad4p)
- DAM1 (Dam1p)
- DBF4 (protein serine/threonine kinase activating protein DBF4)
- DCR2 (phosphoprotein phosphatase)
- DUO1 (Duo1p)
- EDE1 (Ede1p)
- ESP1 (separase)
- FIN1 (Fin1p)
- FKH1 (forkhead family transcription factor FKH1)
- FKH2 (forkhead family transcription factor FKH2)
- FMP45 (Fmp45p)
- GID8 (glucose-induced degradation complex subunit GID8)
- GLC7 (type 1 serine/threonine-protein phosphatase catalytic subunit GLC7)
- HOP1 (Hop1p)
- HSK3 (Hsk3p)
- HSL7 (protein arginine N-methyltransferase)
- IGO1 (phosphatase regulator)
- IGO2 (phosphatase regulator)
- IPL1 (aurora kinase)
- KSS1 (mitogen-activated serine/threonine-protein kinase KSS1)
- LTE1 (mitotic regulator LTE1)
- MAD1 (coiled-coil domain-containing protein MAD1)
- MIH1 (putative tyrosine protein phosphatase MIH1)
- MND2 (Mnd2p)
- MSA1 (Msa1p)
- NBL1 (borealin)
- NDJ1 (Ndj1p)
- NUD1 (Nud1p)
- PPH3 (phosphoprotein phosphatase PP4 catalytic subunit PPH3)
- PSY2 (Psy2p)
- PSY4 (Psy4p)
- RAD53 (serine/threonine/tyrosine protein kinase RAD53)
- REF2 (RNA-processing protein REF2)
- RHO1 (Rho family GTPase RHO1)
- RIM101 (alkaline-responsive transcriptional regulator RIM101)
- RIM15 (protein kinase RIM15)
- ROM2 (Rho family guanine nucleotide exchange factor ROM2)
- SDA1 (Sda1p)
- SET1 (histone methyltransferase SET1)
- SGO1 (Sgo1p)
- SLI15 (Sli15p)
- SLK19 (Slk19p)
- SLT2 (mitogen-activated serine/threonine-protein kinase SLT2)
- SPC19 (Spc19p)
- SPC34 (Spc34p)
- SPO12 (Spo12p)
- SPO13 (Spo13p)
- SPO77 (Spo77p)
- SPS1 (putative serine/threonine protein kinase SPS1)
- SWI6 (transcriptional regulator SWI6)
- TUS1 (Rho family guanine nucleotide exchange factor TUS1)
- UFD2 (ubiquitin-ubiquitin ligase UFD2)
- WHI2 (Whi2p)
- WHI3 (mRNA-binding protein WHI3)
- WHI5 (transcriptional repressor WHI5)
- XRN1 (chromatin-binding exonuclease XRN1)
- ZDS1 (Zds1p)
- ZDS2 (Zds2p)

Identifier: GO:0090068
Parent terms: is a regulation of cell cycle process; is a positive regulation of cell cycle
Regulates: positively regulates cell cycle process
Child terms with annotated genes: positive regulation of nuclear cell cycle DNA replication (4); positive regulation of mitotic spindle pole body separation (7); positive regulation of cytokinesis (11); positive regulation of meiotic nuclear division (6); positive regulation of mitotic nuclear division (9); positive regulation of sister chromatid cohesion (3); positive regulation of chromosome segregation (14); positive regulation of ascospore formation (4); positive regulation of mitotic cell cycle spindle assembly checkpoint (5); positive regulation of cell septum assembly (4); positive regulation of cell cycle phase transition (45); positive regulation of meiotic DNA double-strand break formation (1); positive regulation of G1 to G0 transition (4); positive regulation of mitotic DNA damage checkpoint (2); positive regulation of synaptonemal complex assembly (1); positive regulation of chromosome separation (8)
